Fibromuscular dysplasia
Homo sapiens, Enrichr library Rare Diseases AutoRIF Gene Lists

Set type: genes associated with a disease
Resource: https://amp.pharm.mssm.edu/geneshot/

Genes (140):
C5, MOS, WT1, TGFB1, UBC, C7, AGA, PKD1, PMS2, NODAL, MSN, MALL, LMX1B, MTHFR, BAX, RNF213, FGF2, C3, COL3A1, BAD, CIC, BID, GHDC, PVR, MOK,
COIL, CBS, MSH6, COL4A6, PTH, ARC, NES, PIM1, ACTA2, OSCAR, EGFR, FES, TIMP1, CAD, PRKN, NF1, PALM, PIK3CA, GIP, CCL2, BCR, DBP, OBSCN, YY1, SELL,
ELAVL1, PHACTR1, ADM, MR1, TIMP2, KIN, PDGFB, POMC, MAF, SMAD3, ACE, ANG, PAX8, TNN, CAST, MMP9, STAR, ACR, YY1AP1, BRAF, EDN1, PAH, PCNA, AGT, MIP,
MRAS, PAPPA, INHA, MMD, POLE, CRP, TTPA, AIRE, FRY, MLH1, PTS, INO80, MYLK, COL4A1, UCN, TYR, DPT, CTLA4, ARHGEF1, ERAS, MMP2, CD4, PKD2, FAS, RARS1,
CDKN1A, DYNC2H1, GFAP, MSH2, C2, MCC, NOX4, MKI67, HLA-B, AMH, FOS, MAG, NMS, SACS, REN, KRAS, ITGA4, MAL, SERPINH1, SEC23B, CD34, MYC, FBN1, COL4A5, SCD,
SSTR1, NSD1, RHO, ADRA2A, TGFB2, C6, HP, EPO, CD68, ATM, SRI, PAX2, KY, BORA, PIP
